Gene list: negative regulation of multicellular organism growth (GO:0040015)
Species: Caenorhabditis elegans
Database: WormEnrichr library Coexpression Predicted GO Biological Process 2018
Set type: genes predicted for the term from their co-expression with genes already linked to it

Genes (183):
abt-2, abts-3, ace-2, acn-1, acox-1.4, acy-3, adt-2, aex-3, agmo-1, aldo-1, alp-1, apa-2, bar-1, bas-1, bli-3, blmp-1, bre-1, bus-4, C14H10.3, C18B2.5, C37C3.2, C38H2.2, camt-1, catp-7, cccp-1,
ceh-18, cpna-1, cpz-2, csq-1, ctsa-2, daf-12, daf-5, deb-1, dgk-1, dhcr-24, dlk-1, dpy-11, dpy-13, dpy-18, dpy-4, dpy-8, dre-1, dyn-1, eat-17, eef-1A.2, egl-10, egl-13, egl-15, egl-19, egl-8,
elo-3, emb-9, eps-8, ets-4, exc-7, F21D12.3, F35H10.10, F54D1.6, famk-1, fozi-1, fshr-1, fut-8, gap-1, gas-1, gbb-1, gbb-2, gcy-28, gly-5, gon-1, gon-2, got-1.2, grh-1, haf-4, haf-9, hda-4,
hif-1, hlb-1, ida-1, inx-16, jph-1, kcc-1, kcc-2, kin-1, kin-2, kin-29, klf-1, let-805, lev-11, lfe-2, lin-14, lin-2, lin-42, lrp-1, madf-9, mans-2, mbl-1, mca-3, meic-1, mgl-2, mlc-1,
mlt-10, moe-3, mrp-1, mxl-3, myrf-1, nas-37, ncr-1, nep-2, nhl-1, nhx-8, nhx-9, nkb-1, nkb-3, nlg-1, par-1, pat-12, pat-2, pcp-1, pcp-3, pde-4, pde-6, pept-3, phy-2, plc-1, ptl-1,
ptr-1, ptr-18, R07E3.1, rbf-1, rig-6, rol-6, saeg-1, sdha-1, shn-1, slo-1, slo-2, sma-5, smp-2, soc-2, sqt-1, sqt-2, strt-10, T04B8.5, T06A4.3, tax-6, tdo-2, tmc-1, tom-1, tpa-1, trak-1,
tsp-14, tub-2, twk-8, unc-10, unc-103, unc-104, unc-13, unc-18, unc-2, unc-32, unc-36, unc-43, unc-49, unc-52, unc-53, unc-64, unc-68, unc-7, unc-73, unc-79, unc-82, unc-83, unc-9, vab-19, vha-16,
vha-20, wrt-4, Y16B4A.2, Y92H12A.2, ZC190.4, zfh-2, zipt-13, zoo-1
